Organism: Danio rerio
Source: Alliance of Genome Resources disease annotations
Evidence codes: IEA electronic annotation

Associated genes (1):
- slc36a1 (solute carrier family 36 member 1): implicated via orthology, IEA based on SLC36A2 (Hsa)

Disease: iminoglycinuria
A renal tubular transport disease characterized by impaired renal tube reabsorption of proline, hydroxyproline and glycine and elevated urine levels of the imino acids and glycine that has material basis in homozygous mutation in SLC36A2 on chromosome 5q33.1 combined with either heterozygous mutation in SLC6A20 gene on chromosome 3p21.31 or homozygous mutation in SLC6A19 on chromosome 5p15.33.
Identifier: DOID:0112265
Parent terms: is a digenic disease; is a renal tubular transport disease
